Organism: Mus musculus
Source: MSigDB 2026.2.Mm, Mammalian Phenotype Ontology

Members (16):
- Rasgrp3 (RAS, guanyl releasing protein 3)
- Nfkb2 (nuclear factor of kappa light polypeptide gene enhancer in B cells 2, p49/p100)
- Btbd1 (BTB domain containing 1)
- Card11 (caspase recruitment domain family, member 11)
- Hoxc13 (homeobox C13)
- Dcaf15 (DDB1 and CUL4 associated factor 15)
- Klhl6 (kelch-like 6)
- Ptprb (protein tyrosine phosphatase receptor type B)
- Fbxw16 (F-box and WD-40 domain protein 16)
- Spata31f3 (spermatogenesis associated 31 subfamily F member 3)
- Sik3 (SIK family kinase 3)
- Fam221a (family with sequence similarity 221, member A)
- Krt1 (keratin 1)
- Duoxa2 (dual oxidase maturation factor 2)
- Tmem127 (transmembrane protein 127)
- Sox8 (SRY (sex determining region Y)-box 8)

Gene list: MP_INCREASED_CD8_POSITIVE_NAIVE_ALPHA_BETA_T_CELL_NUMBER
increase in the number of the naïve regulatory subset of T lymphocytes that are involved in MHC class I restricted interactions with a CD44-low CD62L+ phenotype
Exact source: MP:0013436
